# layer 3 of ERCx

Organism: Mus musculus (genes given as human orthologs)
Source: Harmonizome dataset Allen Brain Atlas Adult Mouse Brain Tissue Gene Expression Profiles
Set type: tissue
Association: gene-tissue associations by differential expression of gene across tissues
Measurement: gene expression by in situ hybridization

High expression (729):
PODNL1, TAF9, RSF1, NDEL1, GORASP1, CDH2, BRD9, MDFIC, PIM2, CPT1C, RXRB, GMIP, POU2AF3, LLGL2, LIMA1, ATP5IF1, RSPO2, HNRNPUL2, CD44, UIMC1, GTF2H4, GALNT18, MACO1, ZNF236, PDE4A,
SRP14, ARF1, CEP170B, DR1, PPP4R3B, FEM1A, MOB1A, ASGR1, NLGN2, AFDN, GPR61, CPE, TOPORS, PRLHR, MYL6, IFT38, IDH3A, NPM2, C8orf34, MUCL3, ATP5F1D, METRNL, SLC4A10, PSMD3, ROGDI,
MDP1, CHRD, PGAM5, ANKEF1, GMPR2, TMEM247, PSMC3, TCEAL6, MTFP1, MMADHC, THOC3, SBDS, MAPK14, HOOK2, C1orf116, EIF3H, RBFOX2, EPHA3, SAMD7, DIO3, CBX3, RNF10, SH3BP1, KLF5, RPH3AL,
SELENOT, DPM2, CCDC148, LHX2, MAP2K4, BNIP1, TRPV6, CDH20, NR4A2, MED24, SLC35A1, ILF2, ENOPH1, GRM2, YPEL1, HMCES, BMAL2, TMEM38A, ANXA7, FAM149B1, XRCC6, TRPS1, BCL2L2, ABCA8, TEX264,
FBXL6, UTP14A, IL27, ACOT1, GTF3C1, NPPC, CPPED1, COPZ2, PTRH2, SLC52A2, NOTUM, ARFGAP3, DSC3, TRPC5, FETUB, GPRASP1, MYCT1, ARSB, EIF2AK4, SP7, ECD, UBE2Q1, PCLAF, LHFPL1, NUB1,
CFAP52, STKLD1, GJB2, MZB1, DIS3L2, TVP23B, PIGW, A1CF, TBCE, JAG2, CREB3, LARP1, WDSUB1, STAG1, TCEAL5, SLC35A4, PCK2, SLC6A7, CBY3, MRPL57, MSTN, SOBP, TENM4, ANAPC16, RHBDF1,
KRI1, CENPT, SLC8A1, UBIAD1, RARG, EMC4, CCN3, MICU2, PRPF39, ATP10A, COA5, FBF1, ADGRG2, SIGLEC10, TEX38, MPV17, XPOT, ARID4B, CDC25B, EFL1, NUCKS1, SENP8, MAN2B1, SFXN3, MRPL55,
PPP2CA, TIMM8B, CMBL, CDCA2, GINS3, ZNF319, CCNY, FCMR, EDAR, USP7, BOP1, AKIRIN1, PLXDC2, SUGCT, OLA1, PPP1R15B, PIK3AP1, DNASE2B, C6orf141, PTPN6, ZNF648, PSPH, CHCHD6, NEIL3, GCC2,
PSMA5, CNEP1R1, TMEM255B, CNBD2, FSTL3, TMEM44, BNIP3L, SLC17A4, MRPS31, APEX1, TSPAN13, FNDC3A, ZMAT2, RXFP1, FAM124A, EFNA1, TRIM38, TNNT3, TMC6, YME1L1, USP10, MVP, AFG3L2, MUS81, PTX3,
RASAL1, DNAH5, PBX2, PTCRA, CSRNP2, EPHA5, RCVRN, SEC16A, SEC22A, SSTR1, ZC3H14, KIFAP3, ZNF395, ATG10, PLCH1, CNTNAP3, KRT82, SOX6, PXMP2, NOAZFP, SLC3A2, IL1RAPL2, OSBPL10, C16orf96, PTPRK,
THRA, ADCY8, SNX10, LMBRD1, ACTR1B, PTGES3L, NAA15, PXDN, ENY2, PODN, PRDM10, HSH2D, EPS8L3, DPCD, LACTB, POMK, L2HGDH, ZNF593, PHYHIP, NFU1, CCDC39, MYH11, P2RY6, USH1C, CLDN6,
RNFT2, ARL11, C11orf58, ATAD1, HHIPL2, PDE11A, EMC2, SPRY1, MPDU1, SSBP2, OCRL, APOM, SHTN1, TFPT, CHMP1A, SAA1, TRPM8, DCAF7, LYSMD4, DHTKD1, WDR13, PURB, UBL4B, RIPOR2, CKAP2,
AASDH, MEGF8, TRAPPC6B, OGA, XPO7, CCDC182, RIOK3, ANKRD26, H2AC25, PRNP, HTR1A, ASTL, MAPK7, ANKZF1, SAMD4B, BCDIN3D, ARFIP2, SERTM1, IFT22, FERD3L, CNRIP1, SLC25A36, MPG, LRWD1, DHDH,
NXNL1, PTPN23, GSK3B, OTOL1, CPNE6, MACROD2, ARMH3, GSTM2, RBM6, NOL11, MEP1B, SNX5, MYO9B, EXOSC6, CD40LG, OGFOD1, SHMT1, LTF, CDRT4, USP1, SERPINB4, NEDD8, PDK1, GEMIN8, KDELR1,
PSMD2, VPS26A, DGKK, MED30, PTH2R, SLC25A44, CAMK1, FGF2, EPB42, C5, CCDC169, ZDHHC5, ZDHHC21, API5, KCTD14, B3GNT4, DDX51, COBLL1, UCHL5, EFTUD2, PRKRIP1, LACC1, CBLN4, NCOA2, BARX2,
ODAPH, CD6, URI1, DDX54, DCC, VAMP4, EXOSC2, STX11, GIMAP4, HORMAD2, MINDY2, VSIG8, ERICH6, USP15, NTSR1, REXO2, ALAS1, PRPF6, PRKCZ, ADGRA3, CETN2, TCF4, HP1BP3, SLC38A7, DDHD2,
ROS1, TRRAP, PRR3, DRP2, WDR18, LPCAT3, CTSG, USP13, IGFBPL1, ARX, ZBTB10, PHF10, KANSL1L, PRRC2B, HIC1, TIPE3, UNCX, NOL10, LRFN4, CCDC22, CLDN9, DPPA2, PRPF38A, SIX1, HSD17B10,
ANKRD46, CD2BP2, CTPS2, ADAM7, FIMP1, AVPR2, FLVCR1, SPMIP8, CNPY3, CTRB2, MYH14, DOHH, TMEM121B, CNOT1, ZC3H11A, CYB561, TWF2, CHEK1, CNGA2, EIF3G, PCDHB14, TERF1, ZXDC, SLC51B, P4HA2,
CASP7, GATB, GRIK3, GAPDHS, RBCK1, POLA2, EEIG1, RGS18, TGFB3, PRSS22, TMEM138, SERPINI1, CREB3L4, RAB4B, LNX2, TPM3, NCAM2, L3MBTL3, FAM90A1, TBC1D19, MED20, SLC9A4, RNF130, STUB1, ACKR5,
ARHGDIA, KCNN4, CCDC73, BCL2L11, DUSP4, GNA12, CDH10, SIRT3, ACVR2A, CALHM4, ZSWIM8, MRPL37, HOXB3, CTDP1, MTCL3, HSD3B1, VIPR1, TGFBRAP1, ATG12, TBCCD1, FTSJ3, HS6ST1, PARD3B, LETM2, HOXD1,
RCOR1, MCEMP1, PPP1R3B, LILRB3, USP30, YJU2, CEP55, HS6ST3, ECSCR, SIGLEC9, MPP2, POC1A, BIRC7, VMO1, APBB1IP, CYP8B1, NCKAP1, LUZP2, SPTLC1, CPLX4, ADNP2, CD207, ENTR1, SYNGR3, PGM2L1,
IL2RG, CAMKMT, TMEM9B, ETS1, FGD2, NUDT14, EFR3A, CD40, ZBTB26, FSD2, ABHD16A, FBXO45, SNRNP27, E2F4, RBM10, VTA1, PGM2, TAFA2, GSTK1, JUNB, MSC, SNAI2, NFATC4, C1orf74, PRKAA2,
TMEM144, CASP3, SIKE1, TRIM56, AGBL4, SLC34A3, ADAM33, DENND4A, PTPRG, OCLN, LRRTM1, DSTYK, RBM15B, SRBD1, IGFBP1, TOB1, LRRC2, FBRS, GPX6, EHHADH, ZNF239, RNF185, ING4, RPL3L, RGS3,
NME4, GABPB2, CD300LB, NYAP1, TEK, EDF1, FYB2, PLPBP, DGLUCY, LRRC8B, WARS1, MSL2, B3GALT4, PTPRN2, GPD2, HPS4, JAZF1, BKGD, FOXD3, AP3M2, NEURL1B, TWSG1, TMEM177, PRR23A, SKAP2,
SNCB, MTBP, AUP1, LARS1, RCSD1, CTDSP2, HM13, RPUSD1, EXPH5, NTF3, SNX12, IRGC, ALG3, HOXA7, GOSR1, NAA20, SLC27A5, LRRC56, ANAPC7, SRGAP3, BMP3, SSU72, SRPX, MDC1, MYH3,
ZNF366, LIM2, DTNB, BTAF1, DNAJB12, C12orf57, GARIN1B, ERICH3, ANKRD10, FANCG, FKBP14, TNPO3, SMARCE1, PLXND1, RRP12, SLTM, ABHD6, PAICS, SKIC3, SPPL3, CLHC1, FAM241B, ENTREP2, LMBRD2, GABRA5,
FOXG1, RTF2, CIMAP1D, CEP152, ENSA, ZNF226, SUPT5H, TMUB2, MRPL27, BEND7, GPKOW, SLC26A4, ST3GAL5, KRT23, ESS2, TOGARAM2, SLC35D3, RAB43, KIF27, TEX13A, CDC34, XKR7, PSAP, ZNF512B, TBC1D7,
PCF11, TUSC1, HAUS8, TM9SF3, UGT1A3, FBXL21P, PADI6, MEA1, RCC1L, CEP95, SLC6A17, MYBBP1A, RNF181, LIPN, PNLIPRP1, CNTD1, NUAK1, CADM1, DZIP1L, DCBLD2, ESRP1, RBFA, TMEM68, ZNF280B, ZNF697,
GON4L, NFIX, MYOG, ZER1, RAI14, ADCY3, TMEM245, ANGPT1, KCTD6, SCN11A, CCDC59, FBXL5, VASH1, MAMSTR, DOK5, GSG1L, CASTOR1, ERF, CRACR2A, MACC1, RRP7A, GPR174, HSD3B7, DBT, MED10,
FGF14, C1orf115, SPRR1A, HIGD2A

Low expression (842):
ACTR5, TMC7, FXYD4, H3C8, LZIC, WDFY4, ASB1, PTX4, CCDC185, CCL11, OR6F1, PLD5, SPTSSA, AHR, ENPEP, UBXN2A, PKNOX1, ANXA1, FOXH1, CDKN3, RSPO1, NRIP2, ARHGEF1, FRS3, NPHS1,
EGR4, TDRD1, SAT1, EFHC2, MEI4, ARRDC5, SNORC, NINJ2, TRMU, VWF, GMNN, MKRN2OS, C11orf65, PLIN4, UBE2Z, BCL2L1, TEDDM1, PPP1R27, LIN7C, CLEC14A, FHIP2A, OR5AR1, C16orf78, SUFU, RPL14,
DYNC1H1, OR13G1, RAB21, CD82, PHACTR3, OR1B1, LPIN1, PRDX5, ATRAID, NOG, SPESP1, RECQL5, KRTDAP, TXNDC8, SYDE1, ZC4H2, MYO15A, SCG2, ADGRE5, AVIL, DYNLT2B, MYO1D, PDHB, DDX19B, DHRS13,
FRYL, C14orf119, PNMA3, MSI1, ZYG11A, UPK3BL1, GP2, CD248, MCMDC2, JAK3, KIF17, UGT3A1, TSPAN7, PSTPIP2, COX4I1, ASB9, MAB21L4, VMP1, KCNE3, ARL3, PCDHB2, RBM5, TBX2, SLC16A8, UTS2,
GLB1L, LINGO4, PNP, FAM3B, OR52H1, SPAG7, RPS14, ZNF605, PAPPA2, PSMG2, RAB11A, GIP, MUSK, ZNF23, GALE, ARHGAP36, CLEC10A, PRC1, RAD9A, BPNT2, PRCC, HOXB4, ACYP2, ARHGAP21, LSAMP,
ZSCAN12, CPSF1, PKN2, DRAXIN, SLC1A7, PLOD1, MRPS15, PFDN5, SLC27A4, GOLGB1, FCHSD1, PLP2, RTL8C, SNRNP48, REG1B, SRP72, EIF4G1, PFN3, OR2AG1, ANTKMT, ZNF205, ZNF507, SIGLEC8, EN1, TCHP,
ABCD3, LIMS2, KIZ, SV2A, FOXD4, TMOD1, GNB3, CSRP2, DCLRE1B, TNS2, ABHD4, SMAD9, ERG, CTRL, GEMIN6, FAM209B, KMT5A, PITX1, KLF15, NPAS4, CLEC4M, NPEPL1, RNF103, PER3, GSX1,
MRPL1, LRRC20, CKAP5, GADD45B, TRAPPC11, ACBD3, SLC25A13, PADI2, RNMT, SSRP1, ID1, CACNA1C, SCRN2, TMX3, PARP12, DNM3, TPRG1L, COA8, PPP4R1, KLHL31, CCNDBP1, ITM2A, ITGB1, UCK2, RND2,
PARVB, ATP1B3, ADGB, HADHA, ZNF276, RTRAF, MAP7, CTNNAL1, CEP164, TRIP4, ATP5PB, KLHL32, PHB2, PHB1, NCOA4, RIIAD1, PIK3CG, CHD4, PTAR1, DNMT3B, TMBIM1, EEF2KMT, MARCHF8, ZNF579, FAM234B,
RAG2, RRM2B, IMP3, ITGAL, TRIAP1, COL11A1, SRPK3, KLF7, FGF8, GPRC6A, TMCO1, PTGFR, TRIM50, NOVA1, CFH, PSAT1, GPX1, UQCRC2, CHMP4C, EPAS1, H2BC4, STOML2, LRP2BP, OSER1, SPATA33,
ZPBP, LAMP2, GLP1R, CDH5, FKBP9, ADAMTS10, EOMES, RAB31, TGM6, CLIC4, TIMM29, RCAN2, SLC7A10, STAG2, ZSWIM5, TTYH2, CHRNA3, SORBS3, USP39, NBR1, MED4, GPHA2, RPL24, ANKMY1, SNX14,
TRPM7, OASL, FAM114A2, FAM169A, ODAD1, OR2B11, DDR1, ISCU, NDUFA1, MYL12B, PDCD1, RBM48, BMX, CAB39, BMF, CACUL1, DAAM1, PHEX, TOMM20, FOXJ1, PLCB4, CES5A, ACTR1A, NR1H2, DDC,
PHACTR4, ISL1, ORMDL1, PNN, HPN, RARRES2, CASR, TULP3, ZIC3, EXOC3L2, RGS5, ELOVL4, RHOBTB3, KIF13A, CEACAM19, MYH10, OR8I2, SHOX2, MSANTD3, DCSTAMP, TRNT1, HADHB, TSR2, SLC39A13, LOC100129924,
EPRS1, PAPSS1, DHDDS, SEPTIN4, SLC4A9, COTL1, ZFHX4, ALMS1, NT5C3A, COL11A2, CFAP126, PIK3CA, COL15A1, LARGE2, SNUPN, MYO10, ZNRF4, PSEN1, IQCJ, GML, SPSB1, GPR15, TMEM39A, IER3IP1, F11,
PCOLCE, SLC30A9, STX2, HACL1, OPALIN, BANF1, ZNF692, TMEM250, DNAH12, SALL4, KANK1, SCRT2, FASTKD3, PLCD4, CYP27A1, RIT1, DOCK8, TPCN2, LONP2, PRPSAP2, AKNA, MOBP, KLK6, SKP1, KLC1,
KLF1, SLC26A3, OSMR, ITPK1, ENPP4, SPRYD7, MTUS2, BUB1B, NIPBL, C6orf118, PROM1, MYOM2, CLCF1, OR6S1, GSTZ1, DLEC1, SEC24C, DNAAF19, PRSS21, FGF18, RAB13, VIM, SNX3, AP2A1, PGK1,
PON3, SHANK2, DNMT1, VAT1, CYCS, SMG7, AFAP1L1, MMEL1, SH2D6, ZSCAN29, NFYC, BEGAIN, MST1, EPHX3, DCP1B, PIKFYVE, ZBTB49, GRIP2, UBAP2, DCST1, ABCC4, ARHGAP35, OR10C1, WBP1, CD14,
SWSAP1, ADGRF4, NDUFAF8, MITF, PAPPA, HSPA5, NAV1, ESRRG, MOSMO, EPPIN, TOP2A, OTOP3, SCN10A, GPANK1, CFAP95, ERMP1, SLC35A3, RBM27, CFAP263, PAX2, RAB5A, KCNJ10, TRPM3, UFC1, RNF216,
UBR3, STRA13, R3HDML, UBXN7, PMM2, CGAS, ITGAV, ZMYM5, SAR1B, ERICH1, PUF60, SHLD1, SF3B2, PLEKHG6, SMARCAL1, DENND2B, RIC8B, LGI3, SMIM14, HEPACAM2, PLCE1, OR7A17, RP1, KLHL29, ITGA7,
MAPT, CSDC2, RPL13A, RAB8A, DLAT, FCGR2A, PRLR, ATPAF2, SFI1, THADA, CLDN12, TMEM47, FMO3, IL4I1, SYK, CHAT, ARL9, DENND4B, DDX52, SLC38A10, ZBTB12, SCAMP1, KANK3, CD9, PDCD6IP,
OR1J1, KLRD1, MTHFR, RTL3, ZNF454, GK2, ARHGEF40, C6orf120, PLAAT1, PIGP, ACRV1, BBC3, KLF2, TUBGCP3, NDE1, SLC35E4, AHNAK, PDYN, USP6NL, RNF113A, PLEKHG2, ADAMTS5, ZNF251, GGA2, KAT2B,
TJP1, ANKDD1B, MXRA8, GEM, HAUS1, LPAR1, GREB1, PIP4P2, CHPF, INKA1, NUP93, GIGYF2, NEFL, VCL, MARCHF3, MPHOSPH10, ATPSCKMT, SVIL, FBXO24, OTP, MTOR, ZNF592, CHRNE, GABRG1, CEP43,
PIDD1, TCEANC, ITGA5, RPL4, MMGT1, KCNK16, LINGO3, CSF1, NCOA7, CELSR3, ABCA4, SMAD1, RAD51D, MARK4, DOCK10, LYZ, ITK, ITPKB, ITIH5, PLEKHA8, PRDM11, OSBPL5, CARD6, ARL2BP, GRAP,
PRUNE2, UBE2O, FBXO3, PSMB7, ZC3H6, COL12A1, ZNF608, CLK1, TSPAN17, DNMT3A, PHF2, PLEKHH2, LOC100132146, PLEKHG3, ENPP2, MUM1, ADAMTSL3, DYRK1A, PHLPP1, TPMT, AVP, MOGS, SPATA3, IL1B, ST6GALNAC2,
DRD2, UVSSA, PCGF2, OSBPL9, SIN3B, DNAJC6, SLC2A1, TMEM41B, TNFSF18, CLUH, MIDN, RASSF8, ERICH6B, C5orf15, TREML2, CASQ2, PFKFB3, MECOM, GLRA1, TM2D2, TARS2, SLC10A5, MRPL19, TNS1, SGO2,
SERPINB7, DYNC2H1, BMP6, DNAJC5B, CERS4, APLP2, PEX6, CYP2S1, TM4SF1, TDRD7, TXNIP, DNAJC11, IL36B, RNF8, EIF3E, CMPK2, ZNF385A, MAP6D1, PTTG1IP, RSPH4A, DDX28, GNG3, CDR2, RPL8, TLE5,
ZBTB1, ISYNA1, DTD1, AWAT2, DNAI2, DERL3, CCDC47, ITGA9, SNRPN, TTC39A, LTBP3, LPAR6, NIPA2, GRM6, RDX, SOS2, C9orf152, MED28, ZFX, KPNA7, ATG2B, S100B, ISM1, PIM3, LRCOL1,
UGT8, HCN3, CAP1, CHODL, CCDC82, TTC16, CHCHD2, CEP85, IDH2, SEC24A, QRSL1, ZBTB5, HOXB2, AUH, SERPINH1, INTS11, STON2, RIN2, SOX10, BBS5, ADAMTS1, HES2, THNSL1, NFATC1, CDK11A,
STRAP, MRFAP1, SLC9A1, COPA, IAH1, RNF114, HDAC8, ITIH2, S100A3, TSLIG3B, NDUFAB1, SIPA1L2, ENKUR, CPT1A, NSDHL, ING1, HAPLN2, CSRP1, COX19, NIPSNAP2, TNFAIP6, UBE2E2, RASL11A, MON1B, SERINC5,
ZNF687, TOMM40L, ANGPT4, TRIM14, POC1B, SRR, PPIE, ADD1, SLC8A3, EIF4A2, ARHGEF15, MS4A8, GOLPH3L, PEX13, HADH, INPP5A, HABP4, DAZAP2, FLT1, PDSS1, NOL7, TREX2, INPP5B, SLC25A25, HAPLN4,
TCF7L1, SGK1, TJP3, NFATC2, RBL2, NFE2L2, MLST8, EOGT, CAT, FRMPD4, TMEM184B, GSDMA, MBNL1, B3GALT5, SMG9, TMEM176B, ST6GALNAC4, DYNLT3, SRD5A2, NOB1, ANAPC5, GLYAT, SERTAD4, PLBD2, ANKFN1,
KLRG2, ST8SIA1, SPATA20, GRK5, CLDN11, SOS1, ASPA, SCN4B, SLC34A1, PPY, SLC25A34, TMEM52, RUNDC1, VPS13C, SLC5A8, RNF13, PCSK6, ZFHX3, NUDT4, PARN, ARHGAP12, ARHGEF10L, ISL2, F2R, H1-8,
PBX3, ANGPTL6, FAM221B, SHOC1, FABP4, NCDN, RGCC, AMD1, LCMT2, FA2H, RAD51C, XPO6, ZNF516, MRAP2, TMPRSS11A, SLC12A2, EVA1A, KCNH5, OR52B4, DENND6A, PDE7B, BTBD1, H1-6, KYAT1, SAMHD1,
GNG5, ZSCAN10, MAP2K6, C14orf93, ALDH1A2, EGFL6, PTGDR2, LRRC8A, PGRMC2, RGS13, RPL5, MAGEA10, S100A6, BICRA, POP7, IGSF5, RACK1
